Organism: Danio rerio
Source: FishEnrichr library GO Molecular Function 2018
Set type: genes annotated to a Gene Ontology molecular function

Genes (16):
- atp6v0a1a (ATPase H+ transporting V0 subunit a1a)
- atp6v0a1b (ATPase H+ transporting V0 subunit a1b)
- atp6v0a2a (ATPase H+ transporting V0 subunit a2a)
- atp6v0a2b (ATPase H+ transporting V0 subunit a2b)
- atp6v0b (ATPase H+ transporting V0 subunit b)
- atp6v0ca (ATPase H+ transporting V0 subunit ca)
- atp6v0cb (ATPase H+ transporting V0 subunit cb)
- atp6v0d1 (ATPase H+ transporting V0 subunit d1)
- atp6v1aa (ATPase H+ transporting V1 subunit Aa)
- atp6v1ab (ATPase H+ transporting V1 subunit Ab)
- atp6v1c1a (ATPase H+ transporting V1 subunit C1a)
- atp6v1c1b (ATPase H+ transporting V1 subunit C1b)
- atp6v1c2 (ATPase H+ transporting V1 subunit C2)
- si:ch73-173p19
- tcirg1a (T cell immune regulator 1, ATPase H+ transporting V0 subunit a3a)
- tcirg1b (T cell immune regulator 1, ATPase H+ transporting V0 subunit a3b)

Set: proton-transporting ATPase activity, rotational mechanism (GO:0046961)
